Organism: Homo sapiens
Source: Enrichr library BioPlex 2017
Set type: proteins that physically interact with the named protein or belong to its complex
Resource: http://bioplex.hms.harvard.edu/

Genes (12):
- INSYN2A (inhibitory synaptic factor 2A)
- ZNF511 (zinc finger protein 511)
- RGS20 (regulator of G protein signaling 20)
- FAM219A (family with sequence similarity 219 member A)
- HS1BP3 (HCLS1 binding protein 3)
- RAB39B (RAB39B, member RAS oncogene family)
- ATG14 (autophagy related 14)
- ZFAND2B (zinc finger AN1-type containing 2B)
- CELA2B (chymotrypsin like elastase 2B)
- MAF1 (MAF1 negative regulator of RNA polymerase III)
- BMP1 (bone morphogenetic protein 1)
- LRRC39 (leucine rich repeat containing 39)

Gene list: RAD50
